Organism: Caenorhabditis elegans
Source: WormBase anatomy annotations

Genes expressed here (1):
- ina-1 (Integrin alpha ina-1): WBPaper00050256

Structure: ut3 anterior
ut3 of anterior gonad arm.
Identifier: WBbt:0008162
Parent terms: is a ut3
